Organism: Homo sapiens
Source: DSigDB
Evidence: PubChem bioassay activity

Targets (2):
- IL1B (interleukin 1 beta)
- AR (androgen receptor): Potency 4.3718 uM; Ratio Potency (uM) 4.96933 uM; Potency 12.4293 uM

Compound: Tris(2-ethylhexyl) phosphate
